CXCR3 chemokine receptor binding (GO:0048248)
Homo sapiens, miEAA, GO Annotations indirect mature

microRNAs (56):
hsa-miR-1226-3p, hsa-miR-1231, hsa-miR-1285-3p, hsa-miR-15a-5p, hsa-miR-196a-3p, hsa-miR-200c-5p, hsa-miR-21-5p, hsa-miR-26b-5p, hsa-miR-302a-5p, hsa-miR-3065-5p, hsa-miR-30a-5p, hsa-miR-30b-5p, hsa-miR-30c-5p, hsa-miR-30d-5p, hsa-miR-30e-5p, hsa-miR-3120-5p, hsa-miR-3187-5p, hsa-miR-325, hsa-miR-335-5p, hsa-miR-34a-5p, hsa-miR-3609, hsa-miR-3664-5p, hsa-miR-3672, hsa-miR-4288, hsa-miR-4511,
hsa-miR-4522, hsa-miR-5189-5p, hsa-miR-520g-3p, hsa-miR-520h, hsa-miR-548ac, hsa-miR-548ae-3p, hsa-miR-548ah-3p, hsa-miR-548ah-5p, hsa-miR-548aj-3p, hsa-miR-548am-3p, hsa-miR-548aq-3p, hsa-miR-548b-3p, hsa-miR-548bb-3p, hsa-miR-548d-3p, hsa-miR-548h-3p, hsa-miR-548j-3p, hsa-miR-548x-3p, hsa-miR-548z, hsa-miR-550a-3p, hsa-miR-612, hsa-miR-628-3p, hsa-miR-632, hsa-miR-661, hsa-miR-6835-3p, hsa-miR-6849-3p,
hsa-miR-6860, hsa-miR-6864-3p, hsa-miR-6888-3p, hsa-miR-767-5p, hsa-miR-873-3p, hsa-miR-939-3p
